# shp-2

Organism: Homo sapiens
Source: Harmonizome dataset Phosphosite Textmining Biological Term Annotations
Set type: biological term
Association: protein-biological term associations by occurrence of biological term in abstracts of publications describing phosphosite on protein
Measurement: association by text-mining

Genes (60):
LEPR, PTPN11, SSTR2, FLT1, GHR, CD33, EGFR, JAK2, ICAM1, RET, KIR2DL1, CSF2RB, FCGR2B, PECAM1, EZR, FCER1G, PDGFRA, MAPK3, GAB1, KIT, GAB2, FCRL4, MAP3K5, CLEC12B, CCKBR,
LIFR, HCRTR1, MAPK9, SLC4A1, STAT3, INSR, AKT1, SYK, RDX, TERT, FCRL3, MAPK1, SRC, SIGLEC10, CTLA4, MPZ, PRLR, MAPK8, PIK3R1, DDR1, SIRPA, MSN, MPIG6B, AGTR1, MPZL1,
IL6ST, STAT1, FCRL6, LAIR1, PDGFRB, PVR, SLAMF1, IRS1, STAT5B, STAT5A
